UBP1 (upstream binding protein 1)
Homo sapiens, ChEA3 tissue library, retina

Content: genes co-expressed with the factor in samples of this tissue

Co-expressed genes (300):
MAP4K4 HNRNPD SYNCRIP TIAL1 PAK2 ZRANB2 CDC16 HNRNPA3 OXSR1 EXTL2 AP3M1 MAT2A WASF1 HDAC2 CHAMP1 TARDBP PTPN12 TSLIG3B SEPTIN2 ZFC3H1 FUS SH3GLB1 PANX1 YWHAZ TRA2A
YWHAQ ZNF664 FAR1 TOP1 ZNF697 SUMO1 DDX39B HNRNPH3 UBTD2 TYMS NAP1L1 SRSF11 KHDRBS1 PRPF38B YWHAE AADAT UPF3A EIF4G2 HNRNPA2B1 HNRNPUL2 RPAP3 SMARCD1 H2BW2 RBM17 CAPRIN2
SRSF9 METAP1 RPIA HNRNPA0 PABPN1 EXOSC8 CCDC34 ATG12 SRSF6 LMNB1 SUPT20H GPR161 ZSWIM6 CSTF3 RCOR1 NASP RALA ZNF706 EIF5B PPP2R2A TAF15 PITPNB HMGB1 STK38 HMGB3
DYNC1LI2 CNOT6 CPSF7 METAP1D STX2 DYNC1I2 MAP3K7 CPAP HNRNPR CASP6 RP11-488L18.4 CCNL2 MARCHF5 SEPHS1 C18orf54 SOS1 GALNT7 FBXW2 HNRNPA1 TRIM45 CNOT9 GOLM1 CCDC50 MSL1 APAF1
AMMECR1L HNRNPA1L2 MSANTD2 KIAA0753 DCAF12 HNRNPDL MAP4K5 RGMB NUCLEOLIN ZC2HC1A SPIN1 TMSB15B ERI2 NPIPA7 SRSF2 CELF1 CTDSP2 HNRNPK CCAR1 ZNF384 DNAJA1 ZNF618 DCLRE1B RP13-685P2.8 TSN
SET CYP2R1 FNBP1L SFPQ WDR26 ZNF202 RBPJ LL0XNC01-116E7.1 DENR EIF2B1 SPIN4 HMGCR GOLGA6L4 CCDC14 API5 RBM25 ZC3H11A MOB1B PRPF39 NEK3 MICU2 ZNF827 FAM107B MYBL1 PDPR
GTF3C4 USP14 RBFOX2 MTCL2 NUDT11 STMN1 NRAS RP11-242D8.2 ZNF738 ZFTA CDCA7 SF1 BRPF3 TBP SMC4 TDG GOPC SLC25A36 CIBAR1 TMEM131L JADE3 RNF145 MSH5-SAPCD1 TCERG1 NEMP1
LBR PHF6 RP1-290F12.3 METTL17 ARGLU1 TENM3 CTNND1 SRSF1 AGAP6 BEND7 ANKRD50 FNBP4 TMX3 AHSA2P RPL23AP81 CBX1 KLRA1P SRSF7 ARL6IP6 TTC14 RP13-685P2.7 MAPK1IP1L RP11-712C19.1 HMGCS1 EXOSC9
PBX2 TMEM181 RP11-599J14.2 MTCYBP21 SPRY3 LUC7L3 AGPS MED1 UBLCP1 UBA6 ERCC3 AP1AR GAL3ST4 CCNI PTGES3 MAML1 MSL3 GLI1 SYNGAP1 CALM2 CCDC112 MEX3B ODF2 KLF7 PCBP2
GNAQ TMEM218 GAS2L3 EZH2 ELAVL1 ZCCHC18 FAM76B CYRIB GSK3B ANAPC4 RADX LUC7L2 IFT25 MAGOH KHNYN PDCD6IP NAA40 RP13-104F24.1 ACIN1 SNRPA1 RNF24 TFG CASP2 ZNF251 RAD51AP1
SRSF3 PLK4 STX7 HP1BP3 NUP210P3 SMC5 HNRNPH1 SMARCE1 RMI2 PARP2 SRRM1 UHRF2 OGT THOC1 NOL8 SRSF10 TMEM39A RP11-551L14.8 UBE2D2 RFXAP IGF2BP2 CGGBP1 ZBTB2 AC069257.6 LIPI
OTUD6B RP11-420K14.3 LRRC66 UBE2E1 MSANTD3-TMEFF1 TSSK4 EP400 SIX3 UBE2K LOC102724594 MEX3A SAP30L CTD-2318O12.1 BTF3L4 PCGF3 TDP2 RP11-434D2.9 TIMCC GOLGA6L9 MAGOHB FBXO5 MYEF2 EEF1A1 DNMT3B UBE2D1
